# postsynapse

Organism: Canis lupus familiaris
Source: Gene Ontology annotations
Aspect: cellular component
Further genes annotated only to more specific terms: 374
Evidence codes: IBA biological aspect of ancestor; IEA electronic annotation; ISS sequence or structural similarity

The part of a synapse that is part of the post-synaptic cell.

Genes annotated directly (6):
- ADGRB3 (adhesion G protein-coupled receptor B3): is active in, IBA | located in, IEA
- RGS7BP (regulator of G protein signaling 7 binding protein): is active in, IBA; IEA
- GIT1 (GIT ArfGAP 1): is active in, IBA | located in, IEA
- GABRA2 (gamma-aminobutyric acid type A receptor subunit alpha2): is active in, IBA | located in, IEA
- SCRIB (scribble planar cell polarity protein): located in, ISS; IEA
- DAG1 (dystroglycan 1): is active in, IBA; IEA

Genes annotated directly: is active in, IEA (45):
ATAD1, THY1, SH3GL2, GNA13, KIF3B, ICAM5, INA, DIXDC1, DGKQ, SIGMAR1, KCTD8, WASF3, LIMK1, PRKAR1B, PDXP, PIK3C3, RAC3, STX4, FRRS1L, PURA, CAPN2, HSPE1, AGO2, DOCK10, LNX1,
NCDN, FGF22, NCKAP1, DACT1, AGAP2, SRGAP3, SNX27, PRAF2, ZDHHC5, CPT1C, RHOG, CPSF2, UBE2M, DYNLL2, KIFAP3, WASF1, MAP1B, RTN4, ARHGEF15, RAB17

Genes annotated directly: located in, IEA (45):
EPHB2, BRAF, FRMPD4, CYP46A1, DLG4, RAB3A, SLC8A2, NYX, C1QB, PRKCG, GPHN, GRIN2A, HOMER1, SNX14, DRP2, MKLN1, SMCR8, C9orf72, PRKACA, P2RX3, P2RX4, AP2M1, RASGRF2, STX3, SLC8A3,
WNT5A, TANC2, LRRK2, PSEN1, ATG5, P2RX5, TANC1, ARHGEF7, BEGAIN, GRK2, C1QA, AP2B1, C1QC, SLC8A1, P2RX7, METTL5, P2RX2, NPAS4, P2RX6, SLC1A1

Genes annotated directly: is active in, IBA (10):
- GABRA1 (gamma-aminobutyric acid type A receptor subunit alpha1)
- GABRA3 (gamma-aminobutyric acid type A receptor subunit alpha3)
- GABRA4 (gamma-aminobutyric acid type A receptor subunit alpha4)
- GABRA5 (gamma-aminobutyric acid type A receptor subunit alpha5)
- GABRE (gamma-aminobutyric acid type A receptor subunit epsilon)
- GABRG1 (gamma-aminobutyric acid type A receptor subunit gamma1)
- GABRG2 (gamma-aminobutyric acid type A receptor subunit gamma2)
- GABRG3 (gamma-aminobutyric acid type A receptor subunit gamma3)
- PALM (paralemmin)
- STRN4 (striatin 4)

Identifier: GO:0098794
Parent terms: is a cellular anatomical structure; part of synapse
Child terms with annotated genes: dendritic spine (85); postsynaptic membrane (226); postsynaptic endocytic zone (5); postsynaptic endosome (10); postsynaptic cytosol (10); postsynaptic cytoskeleton (7); postsynaptic specialization (236); postsynaptic Golgi apparatus (1)
